Organism: Homo sapiens
Source: ChEA3 tissue library, liver
Content: genes co-expressed with the factor in samples of this tissue

Co-expressed genes (300):
KRT17P1, A2ML1, SLITRK6, ADAMTS6, SLC27A6, L1TD1, WNT5A, TMTC2, DSC3, KRT6A, ANXA8, COL17A1, AHNAK2, PKP1, EMILIN2, SNAI2, ITGB6, SCEL, ANXA1, THBS1, COL5A1, KRT14, ANXA8L1, CERCAM, VGLL3,
SEMA5A, PTGES, LAMA3, ST6GALNAC3, DSG3, OR2T10, KCTD1, OR2T5, KRT223P, CCN1, RP11-807H22.6, CDSN, RECK, NME2P1, SMCO3, ASAP2, CCDC80, STXBP6, OR7E91P, UBL3, PRR15, MFAP5, GRHL2, ANKFN1, KRT5,
CYP26B1, PORCN, JPH2, NOG, TNS4, RPL29P19, SAMTOR, SLC2A1, ZBED2, BNIPL, STYK1, IVL, PROM2, KRT17P2, EDN1, FBN1, MARVELD1, IRX2-DT, XG, TMEM43, CPXM2, C8orf58, NTF4, SLC1A6, NYNRIN,
BEAN1, RP11-339B21.8, RP11-438L7.3, IRX2, IL38, LRRTM3, PAM, OVCH2, OSR1, CMKLR2, EFS, TIMP3, LAMC2, GJB3, C5orf46, ITGAV, TENT5B, BMP1, IRX1, OR7C1, KCTD4, SRGAP2C, RP5-1155K23.4, TGM1, NECTIN4,
GRAMD2B, GABRP, ATP2B4, ALCAM, TEX13A, CFAP300, DESI2, CD109, TGM4, ADGRF4, VLDLR, MNMIP1, GPR78, UCN2, PAGE3, ERCC6, KANK4, CTB-60B18.22, TH, KCTD16, AC087650.1, XAGE2, KCNMB4, WWC3, SRGAP2,
PRSS23, ASAP3, GCNT1, COL7A1, NEU2, PSG5, ZNF395, NRCAM, CDON, KRT16P5, SSTR4, CCDC89, FGF11, CASQ1, POU3F1, SEMA3C, KRTAP2-3, UBASH3B, GJA5, KRT24, LYPD3, TES, PPFIA4, ZNF827, ERVV-1,
CLEC1A, CAV1, CORO6, MB21D2, CD248, FUT8, CADPS2, OR9G1, MOXD1, APOOP4, BOLA3P2, SLC18A3, AC004870.5, CAPG, RGCC, CACNA2D3, RP5-944M2.4, PLA2G4A, WFDC6, GALNT6, OXSR1, THBS3, GALNT7, GRAMD2A, CD59,
ODAPH, OR2T35, EPGN, RNF145, PTK7, NFATC4, PRELID2P1, TEAD3, KCNS1, LAYN, MFAP2, ATP10D, TCEAL3, PXN, TNXB, METTL21C, CHST2, ZNF436, CCIN, CLEC7A, POGLUT3, PHKA1, CAPS, ADAMTS7P3, NSG1,
COL1A2, ZDHHC3, CCNG2, TNNT3, SLC39A2, PHETA2, SERTAD4, CGB7, CDH10, FBLIM1, NEK7, CDKN2B, FKBP9, FTHL18P, KRT34, DSC1, PKP3, IGFBP3, MGAM, OR10A3, TRBV6-9, OR7E62P, FN1, CRISPLD2, CHIAP2,
CAV2, NIPAL3, ABCA12, GOLGA6L2, PIAS3, P4HA2, KLHL4, OR2T11, C8orf48, CLXN, MAML2, NOD2, DNAJB4, CCN2, AC005034.2, VTCN1, ANXA2, YWHAQ, WNT2, DSC2, ABI3BP, GALNT13, C22orf23, SACK1B, TMOD3,
RP11-642E20.3, PFN2, SLIT2, OR14I1, ZP4, CITED2, ARMCX2, CNPY4, P3H3, KRT6C, KLC3, DOCK9, RP11-642E20.5, B3GNT9, GYS1, PLEKHG4B, IL36RN, DSG2, FANK1, BZW2, SGCG, TPBG, DNASE1L1, RP11-61L23.2, ZC3H12C,
TCEAL4, RAB11FIP5, FZD1, GPX7, MXRA8, RNF225, ADPRH, PTGS2, COG6, HCRTR2, GJB5, SPEG, CHST14, MXRA7, PTPN14, DGKA, REXO2, ZNF300P1, PRPH2, PDGFB, ZDHHC7, ADAM9, ZBTB47, KRT17, RP11-529A4.4

Transcription factor: TBX18 (T-box transcription factor 18)
